protein neddylation (GO:0045116)
Drosophila melanogaster, FlyEnrichr library GO Biological Process GeneRIF Predicted zscore

Set type: genes predicted for the term from their co-expression with genes already linked to it

Genes (73):
aph-1 Art1 asf1 atms aurB boca borr Bub3 Caf1-55 Cdk1 CSN3 CSN6 CSN8 csul CycC dUTPase e(r) FRG1 gammaTub23C Gas41 Grip75 HDAC1 HDAC3 Hel25E His2Av
HP1c HP4 Hpf1 icln ix JMJD6 lwr mad2 mago MED22 Mocs2B MRG15 mTTF mtTFB2 Nlp Nxt1 pch2 Pfdn2 Pgam5 polo pont PQBP1 Prp19 Psf1 Psf2
r2d2 Ref1 rumi san Sce SkpA slx1 SmD1 Smn Snr1 Spc25 Su(fu) Su(var)205 Tbp TFAM Torsin U2af50 Uba2 UbcE2M vls wac Wdr82 YL-1
